detoxification of zinc ion
Candida albicans SC5314, Gene Ontology annotations

Any process that reduces or removes the toxicity of zinc ion. These include transport of zinc away from sensitive areas and to compartments or complexes whose purpose is sequestration of zinc ion.

Identifier: GO:0010312
Parent terms: is a detoxification of inorganic compound; part of stress response to zinc ion
Aspect: biological process
Evidence codes: IMP mutant phenotype

Genes annotated directly (1):
- ZRC1: acts upstream of or within, IMP PMID:29727465
